Organism: Rattus norvegicus
Source: Gene Ontology annotations
Aspect: molecular function
Evidence codes: IEA electronic annotation; ISO sequence orthology; ISS sequence or structural similarity

Genes annotated directly (6):
- Bmp2 (bone morphogenetic protein 2): enables, ISO
- Gtf2f1 (general transcription factor IIF subunit 1): enables, IEA; ISO
- Itga1 (integrin subunit alpha 1): enables, ISS; IEA; ISO
- Mtmr9 (myotubularin related protein 9): enables, ISO
- Plek (pleckstrin): enables, IEA; ISO
- Ptpa: enables, IEA

Further genes annotated to more specific terms (24):
Ambra1, B3gat3, Calm1, Calm2, Calm3, Cd33, Gna12, Hsp90ab1, Igfbp3, Phactr4, Ppp1r15a, Ppp2r5a, Ppp2r5b, Ppp2r5d, Ppp2r5e, Ppp4r3a, Ppp4r3b, Ppp4r3cl1, Ppp4r3cl2, Ppp4r3cl3, Slc39a10, Tiprl, Vcan, Vrk3

GO term: phosphatase activator activity
Binds to and increases the activity of a phosphatase.
Identifier: GO:0019211
Parent terms: is a enzyme activator activity; is a phosphatase regulator activity
Child terms with annotated genes: protein phosphatase activator activity (25)
